Gata6 (GATA binding protein 6)
Mus musculus, TFLink, small-scale evidence

Targets (15):
- Tnnc1 (troponin C, cardiac/slow skeletal): inferred by curator [TRRUST]; PMID 8660897, 29087512
- Cdx2 (caudal type homeobox 2): inferred by curator [TRRUST]; PMID 29087512, 18655789
- Ttf1 (transcription termination factor, RNA polymerase I): inferred by curator [TRRUST]; PMID 9915795, 29087512
- Wnt7b (WNT family member 7B): inferred by curator [TRRUST]; PMID 11914369, 29087512
- Mylk (myosin, light polypeptide kinase): inferred by curator [TRRUST]; PMID 15550397, 29087512, 16407417
- Cav1 (caveolin 1, caveolae protein): chromatin immunoprecipitation assay, inferred by curator [GTRD, TRRUST]; PMID 29087512, 27924024, 21514437
- Rbpjl (recombination signal binding protein for immunoglobulin kappa J region-like): chromatin immunoprecipitation assay, inferred by curator [GTRD, TRRUST]; PMID 23002247, 29087512, 27924024
- Shh (sonic hedgehog signaling molecule): inferred by curator [TRRUST]; PMID 29087512, 24415953
- Spdef (SAM pointed domain containing ets transcription factor): inferred by curator [TRRUST]; PMID 29087512, 24472151
- Nox1 (NADPH oxidase 1): inferred by curator [TRRUST]; PMID 21118843, 29087512
- Sftpa1 (surfactant associated protein A1): inferred by curator [TRRUST]; PMID 29087512, 10625644
- Sftpc (surfactant associated protein C): inferred by curator [TRRUST]; PMID 29087512, 11733512
- Bhlha15 (basic helix-loop-helix family, member a15): inferred by curator [TRRUST]; PMID 23002247, 29087512
- Ppp1r14a (protein phosphatase 1, regulatory inhibitor subunit 14A): inferred by curator [TRRUST]; PMID 25031021, 29087512
- Nkx2-1 (NK2 homeobox 1): inferred by curator [TRRUST]; PMID 9915795, 29087512
